GO term: regulation of basement membrane organization
Species: Mus musculus
Database: Gene Ontology annotations
Description: Any process that modulates the frequency, rate or extent of the assembly, disassembly or arrangement of constituent parts of the basement membrane.
Identifier: GO:0110011
Parent terms: is a regulation of extracellular matrix organization
Regulates: regulates basement membrane organization
Aspect: biological process
Evidence codes: NAS non-traceable author statement

Genes annotated directly (6):
- Lama1 (laminin, alpha 1): involved in, NAS PMID:2119632
- Lama2 (laminin, alpha 2): involved in, NAS PMID:2119632
- Lamb1 (laminin B1): involved in, NAS PMID:2119632
- Lamb2 (laminin, beta 2): involved in, NAS PMID:2119632
- Lamc1 (laminin, gamma 1): involved in, NAS PMID:2119632
- Nid1 (nidogen 1): involved in, NAS PMID:2119632

Complexes and other annotated entities (3):
- Laminin111-nidogen complex: involved in, NAS PMID:2119632
- Laminin211-nidogen complex: involved in, NAS PMID:2119632
- Laminin221-nidogen complex: involved in, NAS PMID:2119632
